chronic kidney disease
Mus musculus, Alliance of Genome Resources disease annotations

A kidney failure that is characterized by the gradual loss of kidney function, present for a minimum of 3 months. CKD is classified based on cause, glomerular filtration rate (GFR) category (G2-G5), and albuminuria category (A1-A3).

Identifier: DOID:784
Synonyms: chronic kidney diseases; chronic kidney insufficiencies; chronic kidney insufficiency; chronic renal disease; chronic renal diseases; chronic renal failure
Parent terms: is a kidney failure
Child terms with annotated genes: end stage renal disease (178)
Evidence codes: IEA electronic annotation; TAS traceable author statement

Associated genes (94):
- Klk1b27 (kallikrein 1-related peptidase b27): implicated via orthology, IEA based on KLK1 (Hsa)
- Klk1b22 (kallikrein 1-related peptidase b22): implicated via orthology, IEA based on KLK1 (Hsa)
- Dnm1l (dynamin 1-like): marker via orthology, IEA based on Dnm1l (Rno)
- Slc19a2 (solute carrier family 19 (thiamine transporter), member 2): marker via orthology, IEA based on Slc19a2 (Rno)
- Apol7b (apolipoprotein L 7b): implicated via orthology, IEA based on APOL1 (Hsa)
- Vwf (Von Willebrand factor): marker via orthology, IEA based on VWF (Hsa)
- Map3k7 (mitogen-activated protein kinase kinase kinase 7): marker via orthology, IEA based on Map3k7 (Rno)
- Xdh (xanthine dehydrogenase): implicated via orthology, IEA based on XDH (Hsa), Xdh (Rno)
- Vcam1 (vascular cell adhesion molecule 1): marker via orthology, IEA based on VCAM1 (Hsa), Vcam1 (Rno)
- Cbr1 (carbonyl reductase 1): marker via orthology, IEA based on Cbr1 (Rno)
- Klk1b1 (kallikrein 1-related peptidase b1): implicated via orthology, IEA based on KLK1 (Hsa)
- Apol11a (apolipoprotein L 11a): implicated via orthology, IEA based on APOL1 (Hsa)
- Ager (advanced glycosylation end product-specific receptor): implicated via orthology, IEA based on AGER (Hsa) | marker via orthology, IEA based on AGER (Hsa)
- Nr4a1 (nuclear receptor subfamily 4, group A, member 1): implicated via orthology, IEA based on Nr4a1 (Rno)
- Slc19a3 (solute carrier family 19, member 3): marker via orthology, IEA based on Slc19a3 (Rno)
- Six2 (sine oculis-related homeobox 2): marker via orthology, IEA based on SIX2 (Hsa)
- Lepr (leptin receptor): implicated via orthology, IEA based on Lepr (Rno)
- Slc19a1 (solute carrier family 19 (folate transporter), member 1): marker via orthology, IEA based on Slc19a1 (Rno)
- Fgf21 (fibroblast growth factor 21): marker via orthology, IEA based on FGF21 (Hsa)
- Nqo1 (NAD(P)H dehydrogenase, quinone 1): implicated via orthology, IEA based on Nqo1 (Rno)
- Egfbp2 (epidermal growth factor binding protein type B): implicated via orthology, IEA based on KLK1 (Hsa)
- Postn (periostin, osteoblast specific factor): marker via orthology, IEA based on POSTN (Hsa)
- Apol11b (apolipoprotein L 11b): implicated via orthology, IEA based on APOL1 (Hsa)
- Klk1b16 (kallikrein 1-related peptidase b16): implicated via orthology, IEA based on KLK1 (Hsa)
- Klk1b8 (kallikrein 1-related peptidase b8): implicated via orthology, IEA based on KLK1 (Hsa)
- Agtr1a (angiotensin II receptor, type 1a): implicated via orthology, IEA based on AGTR1 (Hsa); IEA based on Agtr1a (Rno)
- Gp1ba (glycoprotein 1b, alpha polypeptide): marker via orthology, IEA based on GP1BA (Hsa)
- Rnls (renalase, FAD-dependent amine oxidase): marker via orthology, IEA based on Rnls (Rno)
- Dgat2 (diacylglycerol O-acyltransferase 2): marker via orthology, IEA based on Dgat2 (Rno)
- Klk1b24 (kallikrein 1-related peptidase b24): implicated via orthology, IEA based on KLK1 (Hsa)
- Insr (insulin receptor): implicated via orthology, IEA based on Insr (Rno)
- Il1b (interleukin 1 beta): implicated via orthology, IEA based on IL1B (Hsa), Il1b (Rno) | marker via orthology, IEA based on IL1B (Hsa)
- Sall1 (spalt like transcription factor 1): marker via orthology, IEA based on SALL1 (Hsa)
- Apol10b (apolipoprotein L 10B): implicated via orthology, IEA based on APOL1 (Hsa)
- Tlr9 (toll-like receptor 9): implicated via orthology, IEA based on TLR9 (Hsa)
- Myh9 (myosin, heavy polypeptide 9, non-muscle): implicated via orthology, IEA based on MYH9 (Hsa)
- Slc46a1 (solute carrier family 46, member 1): marker via orthology, IEA based on Slc46a1 (Rno)
- Mfn1 (mitofusin 1): marker via orthology, IEA based on Mfn1 (Rno)
- Rbp4 (retinol binding protein 4, plasma): marker via orthology, IEA based on RBP4 (Hsa)
- Apoc3 (apolipoprotein C-III): marker via orthology, IEA based on APOC3 (Hsa)
- Nppb (natriuretic peptide type B): marker via orthology, IEA based on NPPB (Hsa)
- Rtn3 (reticulon 3): implicated, TAS (Rtn3<tm1Yanr>) PMID:35596061
- Hmgcr (3-hydroxy-3-methylglutaryl-Coenzyme A reductase): marker via orthology, IEA based on Hmgcr (Rno)
- Hp (haptoglobin): marker via orthology, IEA based on Hp (Rno)
- Apol7e (apolipoprotein L 7e): implicated via orthology, IEA based on APOL1 (Hsa)
- Il1rn (interleukin 1 receptor antagonist): marker via orthology, IEA based on IL1RN (Hsa) | implicated via orthology, IEA based on IL1RN (Hsa)
- Klk1b9 (kallikrein 1-related peptidase b9): implicated via orthology, IEA based on KLK1 (Hsa)
- Gpx1 (glutathione peroxidase 1): implicated via orthology, IEA based on GPX1 (Hsa)
- Clu (clusterin): marker via orthology, IEA based on Clu (Rno)
- Agtr2 (angiotensin II receptor, type 2): implicated via orthology, IEA based on Agtr2 (Rno)
- Agtr1b (angiotensin II receptor, type 1b): implicated via orthology, IEA based on AGTR1 (Hsa)
- Havcr1 (hepatitis A virus cellular receptor 1): marker via orthology, IEA based on Havcr1 (Rno)
- Dgat1 (diacylglycerol O-acyltransferase 1): marker via orthology, IEA based on Dgat1 (Rno)
- Fgf23 (fibroblast growth factor 23): marker via orthology, IEA based on Fgf23 (Rno)
- Klk1b21 (kallikrein 1-related peptidase b21): implicated via orthology, IEA based on KLK1 (Hsa)
- Klk1b5 (kallikrein 1-related peptidase b5): implicated via orthology, IEA based on KLK1 (Hsa)
- Apol7a (apolipoprotein L 7a): implicated via orthology, IEA based on APOL1 (Hsa)
- Slc34a1 (solute carrier family 34 (sodium phosphate), member 1): marker via orthology, IEA based on Slc34a1 (Rno) | implicated via orthology, IEA based on SLC34A1 (Hsa)
- Shh (sonic hedgehog signaling molecule): marker via orthology, IEA based on Shh (Rno)
- Apoa4 (apolipoprotein A-IV): marker via orthology, IEA based on APOA4 (Hsa)
- Apol10a (apolipoprotein L 10A): implicated via orthology, IEA based on APOL1 (Hsa)
- Apol8 (apolipoprotein L 8): implicated via orthology, IEA based on APOL1 (Hsa)
- Cpb2 (carboxypeptidase B2): implicated via orthology, IEA based on CPB2 (Hsa)
- Ermp1 (endoplasmic reticulum metallopeptidase 1): implicated, TAS (Ermp1<em1Gjom>) PMID:39873175
- Grp (gastrin releasing peptide): marker via orthology, IEA based on Grp (Rno)
- Klk1 (kallikrein 1): implicated via orthology, IEA based on KLK1 (Hsa)
- Azgp1 (alpha-2-glycoprotein 1, zinc): marker via orthology, IEA based on AZGP1 (Hsa), Azgp1 (Rno)
- Apol9b (apolipoprotein L 9b): implicated via orthology, IEA based on APOL1 (Hsa)
- Klk1b26 (kallikrein 1-related petidase b26): implicated via orthology, IEA based on KLK1 (Hsa)
- Tert (telomerase reverse transcriptase): implicated via orthology, IEA based on Tert (Rno)
- Mthfr (methylenetetrahydrofolate reductase): implicated via orthology, IEA based on MTHFR (Hsa)
- Akap12 (A kinase anchor protein 12): implicated via orthology, IEA based on AKAP12 (Hsa)
- Fis1 (fission, mitochondrial 1): marker via orthology, IEA based on Fis1 (Rno)
- Pth (parathyroid hormone): marker via orthology, IEA based on Pth (Rno); IEA based on PTH (Hsa) | implicated via orthology, IEA based on PTH (Hsa), Pth (Rno)
- Col6a3 (collagen, type VI, alpha 3): implicated via orthology, IEA based on COL6A3 (Hsa)
- Ptger4 (prostaglandin E receptor 4 (subtype EP4)): implicated via orthology, IEA based on Ptger4 (Rno)
- Cbr1b (carbonyl reductase 1B): marker via orthology, IEA based on Cbr1 (Rno)
- Ptger2 (prostaglandin E receptor 2 (subtype EP2)): implicated via orthology, IEA based on Ptger2 (Rno)
- Kl (klotho): marker via orthology, IEA based on Kl (Rno); IEA based on KL (Hsa)
- Klk1b11 (kallikrein 1-related peptidase b11): implicated via orthology, IEA based on KLK1 (Hsa)
- Nos3 (nitric oxide synthase 3, endothelial cell): marker via orthology, IEA based on Nos3 (Rno)
- Nfe2l2 (nuclear factor, erythroid derived 2, like 2): marker via orthology, IEA based on Nfe2l2 (Rno)
- Klk1b4 (kallikrein 1-related pepidase b4): implicated via orthology, IEA based on KLK1 (Hsa)
- Nppa (natriuretic peptide type A): marker via orthology, IEA based on NPPA (Hsa)
- Slc9a3 (solute carrier family 9 (sodium/hydrogen exchanger), member 3): implicated via orthology, IEA based on Slc9a3 (Rno)
- Opa1 (OPA1, mitochondrial dynamin like GTPase): marker via orthology, IEA based on Opa1 (Rno)
- Pax2 (paired box 2): marker via orthology, IEA based on PAX2 (Hsa)
- Synpo (synaptopodin): marker via orthology, IEA based on SYNPO (Hsa)
- Klk1b3 (kallikrein 1-related peptidase b3): implicated via orthology, IEA based on KLK1 (Hsa)
- Mas1 (MAS1 proto-oncogene, G protein-coupled receptor): marker via orthology, IEA based on Mas1 (Rno)
- Wt1 (WT1 transcription factor): marker via orthology, IEA based on WT1 (Hsa)
- Pcsk2 (proprotein convertase subtilisin/kexin type 2): implicated via orthology, IEA based on Pcsk2 (Rno)
- Apol7c (apolipoprotein L 7c): implicated via orthology, IEA based on APOL1 (Hsa)
- Apol9a (apolipoprotein L 9a): implicated via orthology, IEA based on APOL1 (Hsa)

Further genes annotated to more specific terms (146):
Abca1 Abcb1b Abcc2 Abcc3 Abcg1 Acat1 Ace Adipoq Adipor1 Adipor2 Adrb2 Alb Apoa1 Apoc2 Apoc2l Apoe Arg2 Bcl2 Bdkrb1 Becn1 Bglap Bglap2 Bglap3 Bnip3 C6
Casr Cat Ccl12 Ccl2 Ccl3 Ccl5 Ccr5 Cd2ap Cd40 Cd40lg Cfb Chga Col1a1 Col3a1 Col4a3 Col4a4 Cpt1a Crp Csf1 Ctla4 Cxcr1 Cxcr2 Cyba Cybb Cyp1a1
Cyp2c37 Cyp2c40 Cyp2c50 Cyp2c54 Cyp2c65 Cyp2c66 Cyp2c67 Cyp2c68 Cyp2c69 Cyp3a11 Cyp3a16 Cyp3a41a Cyp3a41b Ddc Drd1 Drd2 Edn1 Enpp1 Epor F2 F5 Fabp1 Fabp2 Fcgr2b Fgb
Fn1 Gckr Ghrl Glo1 Gsr Gstm1 Gstm2 Gstm3 Gstm6 Gstt1 Gtpbp4 Hamp Hamp2 Icam1 Il1a Il20 Insig2 Irs1 Itga8 Itgb3 Keap1 Lcat Lcn2 Lep Lipc
Lpin1 Lpl Lrp2 Mbl2 Mlxipl Mmp10 Mmp1a Mmp1b Mmp2 Mmp3 Mpo Msc Mtor Nat2 Ngf Nos1 Nphs1 Nppc Nr3c1 Olr1 Pgf Pla2g7 Plau Plaur Pparg
Rela Retn Scaf1 Scap Scarb1 Sell Serpine1 Slc22a2 Slc9a5 Soat2 Srebf2 Tgfb1 Thbd Tlr2 Tlr4 Tnf Tnfrsf11b Tnfrsf1a Tnfrsf1b Ucp2 Zmiz1
